Relations of Homo sapiens EPSTI1 in curated interaction databases, through Pathway Commons

EPSTI1 interacts with AHCY (IntAct) [PMID 28877994]; AKT1 (IntAct/BioGRID) [PMID 25640309]; AURKA (IntAct/BioGRID) [PMID 25640309]; BAG4 (IntAct/BioGRID) [PMID 25640309]; BCAR3 (IntAct/BioGRID) [PMID 25640309]; CASP8 (IntAct/BioGRID) [PMID 25640309]; CDH1 (IntAct) [PMID 25640309]; CST2 (IntAct/BioGRID) [PMID 28514442, 33961781]; CST4 (IntAct/BioGRID) [PMID 28514442, 33961781]; CTTN (IntAct) [PMID 28877994]; CUL1 (IntAct/BioGRID) [PMID 21145461]; DDX21 (IntAct/BioGRID) [PMID 30021884]; ESR1 (IntAct/BioGRID) [PMID 25640309]; FGFR4 (IntAct/BioGRID) [PMID 25640309]; FZR1 (BioGRID) [PMID 25640309]; KAT5 (IntAct) [PMID 32814053]; LMO3 (IntAct) [PMID 32814053]; MTX3 (BioGRID) [PMID 33961781]; MVK (BioGRID) [PMID 33961781]; NAPA (IntAct) [PMID 28877994]; NAPG (IntAct) [PMID 28877994]; NOTCH2 (IntAct/BioGRID) [PMID 25640309]; OVOL2 (BioGRID) [PMID 35896951]; PHGDH (IntAct) [PMID 28877994]; PLEKHA7 (IntAct) [PMID 28877994].
EPSTI1 interacts with PPM1D (IntAct/BioGRID) [PMID 25640309]; PRKCA (IntAct) [PMID 32814053]; PTPRJ (IntAct/BioGRID) [PMID 25640309]; RB1CC1 (IntAct/BioGRID) [PMID 25640309]; RND1 (BioGRID) [PMID 31871319]; RPN1 (IntAct) [PMID 28877994]; RPRD1B (IntAct) [PMID 28877994]; RPSA (IntAct) [PMID 28877994]; RRBP1 (IntAct) [PMID 28877994]; RSPRY1 (IntAct) [PMID 28877994]; SAFB (IntAct) [PMID 28877994]; SDC4 (IntAct) [PMID 28877994]; SEC13 (IntAct) [PMID 28877994]; SEC23A (IntAct) [PMID 28877994]; SEC23B (IntAct) [PMID 28877994]; SEC24C (IntAct) [PMID 28877994]; SEH1L (IntAct) [PMID 28877994]; SEMA7A (IntAct) [PMID 28877994]; SEPHS1 (IntAct) [PMID 28877994]; SEPTIN2 (IntAct) [PMID 28877994]; SEPTIN7 (IntAct) [PMID 28877994]; SERPINA5 (IntAct/BioGRID) [PMID 28514442, 33961781]; SERPINH1 (IntAct) [PMID 28877994]; SET (IntAct) [PMID 28877994]; SETD1A (IntAct) [PMID 28877994].
EPSTI1 interacts with SETDB1 (IntAct) [PMID 32814053]; SF1 (IntAct) [PMID 28877994]; SFPQ (IntAct) [PMID 28877994]; SGF29 (IntAct) [PMID 28877994]; SGTA (IntAct) [PMID 28877994]; SH3GL1 (IntAct) [PMID 28877994]; SH3KBP1 (IntAct) [PMID 28877994]; SHKBP1 (IntAct) [PMID 28877994]; SIPA1L3 (IntAct) [PMID 28877994]; SLBP (IntAct) [PMID 28877994]; SMN1 (IntAct) [PMID 28877994]; SMN2 (IntAct) [PMID 28877994]; SMTN (IntAct) [PMID 28877994]; SNRNP70 (IntAct) [PMID 28877994]; SNTG2 (IntAct/BioGRID) [PMID 28514442, 33961781]; SNW1 (IntAct) [PMID 28877994]; SNX9 (IntAct) [PMID 28877994]; SORBS1 (IntAct) [PMID 28877994]; SORBS2 (IntAct) [PMID 28877994]; SPINT1 (IntAct) [PMID 28877994]; SPTAN1 (IntAct) [PMID 28877994]; SPTBN1 (IntAct) [PMID 28877994]; SQSTM1 (IntAct) [PMID 28877994]; SRC (IntAct) [PMID 28877994]; SRRM2 (IntAct) [PMID 28877994].
EPSTI1 interacts with SRRT (IntAct) [PMID 28877994]; SSR1 (IntAct) [PMID 28877994]; STOML2 (IntAct) [PMID 28877994]; STON2 (IntAct) [PMID 28877994]; TRNT1 (BioGRID) [PMID 33961781]; VCP (IntAct/BioGRID) [PMID 27762274, 32814053]; YWHAG (IntAct) [PMID 32814053].